Organism: Drosophila melanogaster
Source: Gene Ontology annotations
Aspect: biological process
Evidence codes: IBA biological aspect of ancestor; ISS sequence or structural similarity

Genes annotated directly (2):
- CG4701 (uncharacterized protein): involved in, ISS; IBA
- nmd (no mitochondrial derivative): involved in, ISS; IBA

GO term: extraction of mislocalized protein from mitochondrial outer membrane
The removal of a mislocalized protein from the mitochondrial outer membrane.
Identifier: GO:0140570
Synonyms: extraction of mislocalized protein from outer mitochondrion membrane
Parent terms: is a extraction of mislocalized protein from membrane
